Organism: Mus musculus
Source: Enrichr library MGI Mammalian Phenotype 2017
Set type: genes associated with a phenotype

Genes (16):
Jund, Sst, Ghrh, Stat3, Pou1f1, Rasgrf1, Sox3, Mbd5, Insm1, Sox2, Zfhx3, Gabrb1, St3gal4, Lhx4, Lhx3, Ghrhr

Gene list: MP:0005136 decreased growth hormone level
